Disease: short-rib thoracic dysplasia 13 with or without polydactyly
Species: Rattus norvegicus
Database: Alliance of Genome Resources disease annotations
Description: An asphyxiating thoracic dystrophy that has material basis in homozygous mutation in the CEP120 gene on chromosome 5q23.
Identifier: DOID:0110093
Synonyms: SRTD13
Parent terms: is a asphyxiating thoracic dystrophy; is a autosomal recessive disease
Evidence codes: IEA electronic annotation

Associated genes (1):
- Cep120 (centrosomal protein 120): implicated via orthology, IEA based on CEP120 (Hsa)
